7-dehydrocholesterol reductase activity
Rattus norvegicus, Gene Ontology annotations

Catalysis of the reaction: cholesterol + NADP+ = 7-dehydrocholesterol + H+ + NADPH.

Identifier: GO:0047598
Parent terms: is a oxidoreductase activity, acting on the CH-CH group of donors, NAD or NADP as acceptor
Aspect: molecular function
Evidence codes: IBA biological aspect of ancestor; IEA electronic annotation; IMP mutant phenotype; ISO sequence orthology; TAS traceable author statement

Genes annotated directly (1):
- Dhcr7 (7-dehydrocholesterol reductase): enables, IMP PMID:10666310; TAS PMID:12031495; IMP PMID:9831636; IEA; 2 more
